Organism: Homo sapiens
Source: ChEA3 tissue library, cervix
Content: genes co-expressed with the factor in samples of this tissue

Co-expressed genes (300):
ZNF562, SMAD2, ZNF37BP, NUDT13, SLC16A4, MCM8, RGPD8, CEP295, ZNF780A, CEP152, RP11-1070B7.3, ZNF507, ABI2, PUS7L, AC011330.5, NFX1, TTF2, B4GALNT2, AC024560.3, MPHOSPH9, KIAA0825, ZNF37A, SCAI, TIGD1, RP11-123N4.4,
FANCD2, NHLRC2, ALMS1, RBM28, USP34, SLC25A16, ZYG11A, MAPKAPK5, ARID2, RP11-203I2.2, POLQ, CYB5R5, CEP97, GDAP2, MLH3, PRR14L, CCDC144BP, POTEC, MMS22L, INTU, TMEM182, ZNF207, RANBP17, TRAPPC3L, CHML,
HELLS, AL354822.1, MON2, ZNF451, ARHGAP11B, LDHAL6CP, AGO3, SHPRH, ATP10B, S100PBP, GADL1, ZNF621, ZNF714, CLASP2, ANKRD36, PPP1R9A, NAA25, FANCB, VPS26BP1, ZNF445, ZNF655, BIRC6, ASH1L, RAD18, TOR1AIP2,
ZNF623, EFHC1, ARL17A, OTULIN, MGA, CCDC122, B3GAT1, GK5, DNA2, ORC4, PLEKHA1, KIF24, DDX18P5, MDM4, APOL4, CTC-463N11.1, HIF1AN, BRWD1, FBXW2, SORBS2, TSEN2, AVL9, PFN1P2, CCDC169, GAPDHP39,
CHD7, REV1, RPAP2, RP11-124L9.2, TTC19, RGR, CCT6A3P, LRRC37A2, RP11-322D14.1, SLC60A2, ZNF791, MTAP, SUV39H2, MRE11, SREK1, TAF1D, ATM, NOPCHAP1, RHEBP3, POTEI, OR7E162P, RP11-453N18.1, DGKH, FRMD5, NR2C2,
NCBP3, B3GALNT2, ZNF286A, NF1, RPL7L1P2, ZBTB37, EPPIN, TARBP1, CCDC66, RNF138P1, RP11-619A10.1, TUBB4BP2, THADA, CDC42P1, ZNF460, ATR, ACVR2B, NEU3, TAS2R15P, TUT4, RP11-420K10.1, VPS13A, CEP192, RP11-475E11.2, GEN1,
RC3H1, TEX9, PDK1, PCNX1, RP1-315G1.1, KNTC1, SENP5, ZNF557, RBM12B, GGNBP2, RP11-107K17.2, REV3L, MBTD1, SPICE1, ZBED6, NFIB, PDE10A, DDX18P1, DDX17, CAPN7, ALG10B, RP11-820K3.4, METTL8, CHUK, RIMKLB,
SCO1, ICE2, STAG3L2, EIF3FP1, TAS2R14, TAS2R4, PDE7A, RDH16, SNX18P25, RIF1, ATAD5, RP11-631M21.7, WASH5P, HMGB3P21, KDM5A, RALGAPA1, CLN5, DOCK5, RNF169, HNRNPU, ZNF780B, NME9, NXNL2, CFAP69, RP11-1264N5.1,
MYLK3, RP11-162A12.3, PIAS2, FAM241A, PDE4D, RP11-792A8.1, SIK2, ANAPC1, EFCAB3, HMGB1P23, RBM12, INVS, XPO4, CENPP, NKTR, OTUD3, TECRL, MKRN2OS, VWDE, PATJ, RNF113B, TAS2R30, PATE4, UMPS, UNC80,
ZNF587, WDR33, ANKRD36C, WDR27, PHC3, MEGF11, CELF1, RPL7P14, TNPO1P1, SMG1, STARD9, SETD2, ZSCAN30, DENND5B, AKR1B15, SCAF11, RP5-966M1.4, RP11-365D23.4, DCAF13P2, SMG1P7, PTCD2, PTPN4, ZNF852, ZNF814, ANKRD20A8P,
CCNJP2, ERVW-1, NSD1, SNX18P1Y, FRK, PTCD3, ZNF121, TAS2R18P, ZNF544, CEP95, SMYD4, PSMG4, DGKE, NUP155, AC026348.1, POLA1, AHCTF1, SMIM18, MIPOL1, KATNBL1P3, TRAF5, NPIPB9, SDHCP3, FARP1, BRCA1,
RGPD6, POU2F1, DDHD1, EXOSC6, ZGRF1, DELEC1, TAS2R19, TLL1, TRPM7, BLOC1S6, GARNL3, RP4-728D4.3, KCTD9P1, PHIP, TNRC6B, NANOGP1, ERCC6L2, GAPVD1, OR13K1P, SHC4, SPIN3, WDR11, RP11-603K19.1, NLK, RP11-793H13.12

Transcription factor: ZNF587B (zinc finger protein 587B)
